Reactome Pathways 2024
Organism: Homo sapiens
Source: Enrichr
Each entry lists genes taking part in a curated pathway.

HA, M, XK, PNP, NS, BLOC1S6, PBRM1, PB2 (Release)
ADAM17, DHH, DISP2, GPC5, IHH, NOTUM, SCUBE2, SHH (Release Of Hh-Np From The Secreting Cell)
BAK1, BAX, CYCS, DIABLO, GSDMD, GSDME, SEPTIN4 (Release Of Apoptotic Factors From The Mitochondria)
GDI1, DDX5, RB1, SARS CORONAVIRUS, VHL, ZCRB1, REP (Replication Of The SARS-CoV-1 Genome)
DDX5, RB1, SARS CORONAVIRUS, VHL, ZCRB1, PPP1CA, REP (Replication Of The SARS-CoV-2 Genome)
HSPA8, HUMAN RESPIRATORY SYNCYTIAL VIRUS A2, L, M2-1, M2-2, N, OCA2 (Respiratory Syncytial Virus Genome Transcription)
ALKBH2, ALKBH3, ALKBH5, ASCC1, ASCC2, ASCC3, FTO (Reversal Of Alkylation Damage By DNA Dioxygenases)
PPIA, GAG, GAG-POL, REV, VIF, VPR, SGTA (Reverse Transcription Of HIV RNA)
GDI1, DDX5, N, RB1, SARS CORONAVIRUS, VHL, ZCRB1, REP (SARS-CoV-1 Genome Replication And Transcription)
3A, 7A, BCL2L1, E, RIPK1, RIPK3 (SARS-CoV-1-mediated Effects On Programmed Cell Death)
DDX5, N, RB1, SARS CORONAVIRUS, VHL, ZCRB1, PPP1CA, REP (SARS-CoV-2 Genome Replication And Transcription)
CRB3, E, GJA1, PALS1, PATJ, TJP1 (SARS-CoV-2 Targets PDZ Proteins In Cell-Cell Junction)
ARAF, BRAF, MRAS, PPP1CB, PPP1CC, RAF1, SHOC2, YWHAB (SHOC2 M1731 Mutant Abolishes MRAS Complex Function)
CHUK, IKBKB, IKBKG, IRF5, SLC15A4, TASL (SLC15A4 TASL-dependent IRF5 Activation)
APAF1, CASP3, CASP7, CASP9, CYCS, DIABLO, XIAP (SMAC (DIABLO) Binds To IAPs)
APAF1, CASP3, CASP7, CASP9, CYCS, DIABLO, XIAP (SMAC(DIABLO)-mediated Dissociation Of IAP Caspase Complexes)
APAF1, CASP3, CASP7, CASP9, CYCS, DIABLO, SEPTIN4, XIAP (SMAC, XIAP-regulated Apoptotic Response)
SMAD2, SMAD3, TGFB1, TGFBR1, TGFBR2, ZFYVE9 (SMAD2 3 Phosphorylation Motif Mutants In Cancer)
GRB2, HRAS, IRS1, IRS2, KRAS, NRAS, SOS1 (SOS-mediated Signalling)
FLT3, FLT3LG, GAB2, GRB2, PTPN11, STAT5A, STAT5B (STAT5 Activation)
SAE1, SUMO1, SUMO2, SUMO3, UBA2 (SUMO Is Conjugated To E1 (UBA2 SAE1))
SENP1, SENP2, SENP5, SUMO1, SUMO2, SUMO3 (SUMO Is Proteolytically Processed)
APOA1, APOB, CD36, SAA1, SCARB1, SSC5D (Scavenging By Class B Receptors)
APOB, CALR, HSP90AA1, HSPH1, HYOU1, SCARF1, PORB (Scavenging By Class F Receptors)
ARHGAP35, MET, PLXNB1, RAC1, RHOA, RND1, RRAS, SEMA4D (Sema4D Mediated Inhibition Of Cell Attachment And Migration)
ATM, KAT5, KPNA2, MRE11, NBN, RAD50 (Sensing Of DNA Double Strand Breaks)
AANAT, ASMT, DDC, TPH1, TPH2 (Serotonin And Melatonin Biosynthesis)
DKK1, DKK2, DKK4, KREMEN1, KREMEN2, LRP5 (Signaling By LRP5 Mutants)
CLIP1, MAPK1, MAPK3, PIK3CA, PIK3CB, PIK3R1, PIK3R2 (Signaling By LTK In Cancer)
DUSP10, DUSP16, DUSP6, DUSP7, DUSP8, DUSP9, MAPK1 (Signaling By MAPK Mutants)
HPN, MST1, MST1R, SPINT1, SPINT2 (Signaling By MST1)
ADAM10, ADAM17, DLL1, DLL4, JAG1, JAG2, NOTCH1 (Signaling By NOTCH1 t(7;9)(NOTCH1 M1580 K2555) Translocation Mutant)
AREG, BTC, EGF, EGFR, EPGN, EREG, HBEGF, TGFA (Signaling By Overexpressed Wild-Type EGFR In Cancer)
FZD4, FZD5, FZD6, FZD8, LRP5, LRP6, RNF43, WNT3A (Signaling By RNF43 Mutants)
FKBP1A, SMAD2, SMAD3, SMAD4, TGFB1, TGFBR1, TGFBR2, ZFYVE9 (Signaling By TGF-beta Receptor Complex In Cancer)
BIN2, ETV6, GOLGA4, KANK1, KDR (Signaling By Membrane-Tethered Fusions Of PDGFRA Or PDGFRB)
BRAF, NGF, NTRK1, RIT1, RIT2 (Signalling To P38 Via RIT And RIN)
SLC13A1, SLC13A2, SLC13A3, SLC13A4, SLC13A5 (Sodium-coupled Sulphate, Di- And Tri-Carboxylate Transporters)
ARAF, BRAF, MRAS, PPP1CB, PPP1CC, RAF1, SHOC2, YWHAB (Gain-of-function MRAS Complexes Activate RAF Signaling)
ARAF, BRAF, MRAS, PPP1CB, PPP1CC, RAF1, SHOC2, YWHAB (Signaling By MRAS-complex Mutants)
